Organism: Homo sapiens
Source: Enrichr library PheWeb 2019
Set type: genes mapped to variants associated with a trait
Resource: http://pheweb.sph.umich.edu/

Genes (20):
ALDH1B1, B3GAT1, BCL2L11, CLINT1, DUSP10, ERMN, FGF12, GFM1, GPAM, KCNJ15, LDLRAP1, MACO1, MTRR, RHCE, RHD, RSRP1, SCN5A, SYF2, TMEM50A, TUSC1

Gene list: Rhesus isoimmunization in pregnancy
